ZNF749 (zinc finger protein 749)
Homo sapiens, DoRothEA, low-confidence levels D and E

Confidence scale: A (highest, curated) to E (lowest, predicted from motifs or co-expression)

Confidence E, positive mode of regulation (203):
ABCE1, ACTL6A, ADAR, AGPAT5, AMMECR1L, ANKRD17, AREL1, ASCC3, ATP1A1, BMS1, BUD23, BYSL, CARS1, CCT2, CCT6A, CDK12, CEP85, CFAP157, CHD8, DCAF1, DCAF13, DDX19A, DDX31, DHX15, DHX33,
DHX37, DHX8, DKC1, DNAAF2, DNAJC11, DNAJC2, DNMT1, DPH2, EFTUD2, EIF3A, EIF3J, ELOA, EMC1, ENTPD7, EXOSC2, G3BP1, GART, GATC, GCN1, GMPS, GNL2, GNL3, GNL3L, GNPNAT1, GPR75,
GTF2H3, HARS1, HEATR1, HSPA9, IARS1, IL1RAP, ILF3, IPPK, ISG20L2, KHSRP, KMT2D, KPNB1, LARP1, LARP4, LETM1, LIPG, LSG1, MARS2, MDN1, METTL2A, METTL2B, MIMS1, MTA2, MTPAP, MYBBP1A,
NAA15, NARS1, NAT10, NCBP1, NIFK, NIP7, NOC2L, NOC3L, NOL11, NOL6, NOLC1, NOM1, NOP14, NOP2, NOP56, NSUN2, NUCLEOLIN, NUDCD1, NUFIP2, NUP188, NUP205, NUP88, OTULIN, PAICS, PAXIP1,
PDCD11, PDE12, PFAS, PMM2, PNPO, POGK, POLR1A, POLR1B, POLR1C, POLR2D, POLR3A, POLR3D, POLR3E, POM121, POM121C, PPAT, PRKDC, PRMT5, PRORP, PRPF19, PRPF4, PRPF40A, PRR14L, PRRC2C, PUM3,
PUS3, PUS7, QSOX2, QTRT2, RIOK1, RIOX2, RNASEH1, RNF6, RPL7L1, RRP1B, SART3, SCO1, SDAD1, SEC24C, SEH1L, SELENOI, SETD6, SIKE1, SLC25A44, SLC33A1, SLC7A1, SRCAP, SRFBP1, SSRP1, SUV39H2,
SYNCRIP, TASOR2, TCF20, TET3, TEX10, TFAM, TFIP11, TMPPE, TOP3A, TOPBP1, TRAPPC10, TRIM35, TRMT6, TRNT1, TSR1, TTF2, TWNK, UGGT1, URB1, URB2, USP10, UTP14A, UTP20, UTP25, VDR,
VHL, WDR12, WDR3, WDR36, WDR4, WDR43, WDR46, XPO5, YTHDF2, ZBED4, ZBED6, ZBTB35, ZC3HAV1L, ZDHHC5, ZNF121, ZNF202, ZNF221, ZNF264, ZNF35, ZNF398, ZNF417, ZNF551, ZNF562, ZNF587, ZNF770,
ZNF778, ZNF805, ZW10
